# GTEx Spleen 20-29 vs 30-39

Organism: Homo sapiens
Source: Enrichr library GTEx Aging Signatures 2021
Set type: genes differentially expressed between older and younger samples
Resource: https://gtexportal.org/

Up-regulated or higher (250):
ABCA13, ABCC13, ADARB2, ADGRF5P1, AFM, AHSG, AHSP, ALAS2, ANKRD18A, ANKRD20A11P, APLN, APOA2, APOA4, APOA5, APOC3, ARHGEF35, ATP4A, AZU1, BEND2, BEND3P2, BPI, BPIFB2, C16orf82, C4orf50, C8B,
CA1, CA10, CABS1, CALHM4, CAMP, CASC8, CCL3L3, CEACAM6, CEACAM8, CEBPE, CHI3L1, CHIT1, CLC, CLEC2L, CLEC5A, COL17A1, CPNE6, CRISP2, CRISP3, CRP, CTAGE6, CTSE, CTSG, CYP11B1, CYP4F2,
DAO, DCC, DDX59-AS1, DEFA1, DEFA1B, DEFA3, DEFA4, DEFA6, DEFA8P, DEFT1P, DIRAS2, DNASE2B, DRC1, DUSP13B, DYNLT5, E2F5-DT, EGF, ELANE, ENPP7P9, EPB42, ERFE, FABP3, FABP7, FAM9C, FBXO16,
FGF14-IT1, FSCB, G6PC2, GABRA6, GABRG2, GAD2, GAPDHP22, GATA1, GATA5, GATD3, GC, GKN1, GPR166P, GYPA, GYPB, HBA1, HBB, HBD, HBG1, HBM, HBQ1, HEMGN, HEPACAM2, HERC2P6, HMGB4,
HS3ST5, IFIT1B, IGHV3OR16-17, IL12B, INHBA, IRX5, ITGA2B, KDM5D, KLF1, LAMP5, LAMP5-AS1, LCE5A, LCN2, LGALS12, LINC00570, LINC00589, LINC00705, LINC00707, LINC00906, LINC00989, LINC01206, LINC01284, LINC01291, LINC01446, LINC01564,
LINC01565, LINC01648, LINC01711, LINC02418, LIPF, LMO3, LNCARSR, LOC100129138, LOC100507336, LOC100533848, LOC101928834, LOC101928909, LOC101929076, LOC101929420, LOC102724238, LOC105371430, LPO, LTF, MANCR, MDGA2, MEIKIN, MFSD2B, MIR124-1HG, MLNR, MMP27,
MMP8, MNX1, MPO, MS4A3, MT1JP, MTND4P22, MUC7, MYB, MYO16-AS1, NEFL, NIFKP3, NLGN4Y, NUPR2, OLFM4, OLR1, OR52N1, OR6K3, OR6K4P, OR6N1, PAPPA2, PCDHA12, PCDHA2, PDE6H, PDZK1IP1, PF4,
PGA3, PGC, PGLYRP1, PIP, PKD1P2, PKLR, PM20D1, POU2AF2, PPBP, PRAME-AS, PRG3, PRKY, PRM2, PRRT4, PRTN3, PTCHD4, PTH2R, PTPRN, RAB44, RDH10-AS1, RETN, RHAG, RHCE, RIMS1, RLIMP3,
RN7SL589P, RNASE3, RPL18AP13, RPL21P34, RPL37P1, RPL9P3, RPS2P52, RPS4XP5, RPS4Y1, RPSAP53, RRN3P4, SCN5A, SEPTIN7P1, SERPINB10, SFTPA1, SFTPA2, SFTPC, SLC22A16, SLC4A1, SLC6A15, SLC6A19, SLITRK3, SMIM45, SMR3B, SOSTDC1,
SPACA3, SPTA1, ST8SIA3, SULT1C2, SYT4, TARM1, TBC1D3JP, TCN1, TIMD4, TMC3, TMCC2, TMEM132E-DT, TMEM52B, TNP1, TRIM10, TRIM58, TSPO2, TTC4P1, TXLNGY, UNC13C, XK, ZBTB20-AS4, ZFY-AS1, ZIC1, ZIC4

Down-regulated or lower (250):
A3GALT2, ACSM6, ADGRG7, ADIPOQ, ANGPTL4, ANKRD34B, BAALC-AS2, C17orf78, C19orf81, C21orf91-OT1, C22orf31, CA12, CACNA1G, CCBE1, CCDC33, CCIN, CDIPTOSP, CEACAM16, CES1P1, CHRNA4, CIMIP2C, CLEC10A, CLEC18B, CMKLR2, COL20A1,
COL25A1, COL4A6, CPNE4, DDIT4L, DEUP1, DGAT2L7P, DLGAP1-AS5, DMRTC1B, DRC11L, EN2, ERLNC1, ERVH48-1, ETS1-AS1, FAM216B, FAM3B, FAM47C, FAM99A, FAM99B, FATE1, FCGR1CP, FFAR3, FNDC7, FOCAD-AS1, FOXD3, FRG2C,
FRMD7, G3BP1P1, GADL1, GAL3ST3, GAPDHP16, GAPDHP52, GCM1, GDF3, GDNF, GFRA3, GLOD5, GLYATL2, GMPSP1, GPR15LG, GPR31, GPR42, GPS2P1, GRID2, GSTM1, GSTT3P, GSX2, GTF2A1L, GUSBP3, HAMP, HBZ,
HCP5B, HDAC1P2, HES7, HHATL-AS1, HLA-DQA2, HMGB1P19, HMHB1, HSPB3, HTR7, HYAL4, IL19, IL20, IL25, IL4, ILF2P1, INSM1, ISL1, KARS1P2, KCNK13, KCNS1, KCNV2, KIF25-AS1, KRT18P22, KRT18P48, KRT42P,
KRT77, KRT84, KRT86, KRT87P, LCN1P1, LCN8, LGALS7, LGALS7B, LINC00028, LINC00237, LINC00311, LINC00974, LINC01117, LINC01587, LINC01638, LINC01664, LINC01778, LINC01783, LINC02015, LINC02126, LINC02133, LINC02160, LINC02251, LINC02454, LINC02539,
LINC02550, LINC02574, LINC02613, LINC02805, LINC02817, LIPC-AS1, LOC100128007, LOC100286962, LOC100420880, LOC101927188, LOC101927189, LOC101927845, LOC101928386, LOC101928881, LOC102724594, LOC102725072, LOC105371022, LOC105371855, LOC105371899, LOC105372412, LOC105374114, LOC105378318, LOC400710, LOC440311, LOC645433,
LRIT2, LRRTM2, LUZP2, MAG, MAGEE2, MAPK6-DT, MIR122HG, MIR3681HG, MOGAT2, MPHOSPH10P3, MTDHP4, MXRA5Y, MYBPHL, MYH6, MYO3B, NANOS3, NCR2, NDST1-AS1, NLRP4, NOG, NOS2P3, NOX4, NPIPB15, NPR3, NRG3,
NTN3, NTS, NXNL2, OBP2B, OR1F12P, OR2W6P, OR5AO1P, PCDH10, PCDH11X, PCDHGB9P, PDCL3P7, PDLIM1P4, PITX3, PLEKHG6, PPP4R1-AS1, PPY, PRB4, PRSS58, PSPC1P2, RAD23BP1, RGS8, RN7SKP127, RN7SL236P, RN7SL250P, RNA5SP530,
RNU6-529P, RNU6-807P, RNVU1-7, RPEP6, RPL21P40, RPL7AP33, RPL7AP60, RPL7P56, RPL9P20, RPS10P4, RPS17P3, RPS26, SALRNA2, SCARNA21, SDS, SEMG1, SERF1A, SERPINB7, SLC13A5, SLC22A11, SLC25A41, SLC36A2, SLC66A2P2, SLC7A3, SNORA74B,
SNRPF-DT, ST18, ST6GALNAC5, STK4-DT, TAS2R60, TDRG1, THRAP3P3, TMEM151A, TMEM235, TP53AIP1, TPRXL, TRIM64FP, TRPA1, TSIX, TSPEAR, TSPEAR-AS1, UNC5D, VRTN, WARS1P1, WASF5P, WSCD1, XIST, YWHAEP7, ZFP57, ZNF280A
